Organism: Saccharomyces cerevisiae S288C
Source: Alliance of Genome Resources disease annotations
Evidence codes: IEA electronic annotation; ISS sequence or structural similarity

Associated genes (6):
- ADE3 (trifunctional formate-tetrahydrofolate ligase/methenyltetrahydrofolate cyclohydrolase/methylenetetrahydrofolate dehydrogenase ADE3): implicated via orthology, IEA based on MTHFD1 (Hsa)
- CDC42 (Rho family GTPase CDC42): implicated via orthology, IEA based on Cdc42 (Mmu)
- FMS1 (polyamine oxidase): implicated via orthology, IEA based on KDM1A (Hsa)
- HMT1 (protein-arginine omega-N methyltransferase HMT1): implicated via orthology, IEA based on Prmt1 (Mmu)
- MIS1 (trifunctional formate-tetrahydrofolate ligase/methenyltetrahydrofolate cyclohydrolase/methylenetetrahydrofolate dehydrogenase MIS1): implicated via orthology, IEA based on MTHFD1 (Hsa)
- UFD1 (polyubiquitin-binding protein UFD1): implicated, ISS based on UFD1 (Hsa) PMID:28542158

Further genes annotated to more specific terms (6):
RSP5, TUB2, YHP1, FKH1, BIM1, SAC7

Disease: cleft palate
An orofacial cleft characterized by a fissure of the soft and/or hard palate, due to faulty fusion of the two plates of the skull that form the hard palate.
Identifier: DOID:674
Synonyms: cleft palates; CP; CPI; palatoschisis; uranostaphyloschisis
Parent terms: is a orofacial cleft; is a Jaw Abnormalities; is a Mouth Abnormalities
Child terms with annotated genes: Bamforth-Lazarus syndrome (1); EEC syndrome (1); periventricular nodular heterotopia 7 (1); frontonasal dysplasia 3 (1); multiple benign circumferential skin creases on limbs (2)
